# WP1596 Iron Homeostasis

Organism: Mus musculus
Source: miEAA, miRWalk Pathways mature

microRNAs (8):
mmu-miR-122-5p mmu-miR-124-3p mmu-miR-125b-5p mmu-miR-142a-3p mmu-miR-223-3p mmu-miR-298-5p mmu-miR-351-5p mmu-mir-483
